Organism: Homo sapiens
Source: Enrichr library ARCHS4 TFs Coexp
Set type: genes whose expression correlates most with the named gene across public RNA-seq samples
Resource: http://amp.pharm.mssm.edu/archs4

Genes (299):
AASDHPPT, AC003989.4, ACVR2A, AEBP2, AK6, AKAP7, ALDH6A1, ALG6, ANGEL2, ANKRD10, ANKRD18DP, ANP32E, APC, ASB3, ASCC1, ASPM, ATAD5, ATP13A4, BAG4, BARD1, BAZ2B, BCAS2, BCHE, BNIP3P27, BP-21201H5.1,
BRWD1, BTF3L4, BUB1B, C11orf58, C18orf54, C6orf62, CACUL1, CALM2, CAP2, CAPZA2, CASP8AP2, CBX5, CCDC82, CCNC, CCNT2, CCP110, CDK1, CENPE, CENPK, CENPU, CEP295, CEP57, CEP70, CFAP69, CFL1P1,
CIAO2AP2, CNBP, COA1, COPS8, CSNK1A1, CSTF1, CTDSPL2, CXADR, CYP46A1, DCAF13, DCLRE1C, DCP2, DCUN1D1, DDIAS, DEPDC1B, DLD, DMTF1, DMXL1, DNA2, DPYSL2, DTWD1, DYNAP, EIF2S1, EIF4E, ESCO1,
ETNK1, EXOSC8, FAM111B, FANCL, FANCM, FBXO5, FUBP1, FYTTD1, G2E3, GAN, GEMIN2, GGCT, GLMN, GPATCH2, GTF2H2C, GTPBP10, H2AZ1, HACD3, HACE1, HAUS1, HBS1L, HELLS, HEPN1, HIBCH, HLTF,
HMGB1, HMMR, HNRNPR, IER3IP1, ING3, INTU, IQCF3, JKAMP, KATNBL1, KIF20B, KLHL7, KRIT1, LDHAL6CP, LINS1, LLNLR-271C9.1, LLPH, LSM5, LTN1, MAD2L1, MAGI1, MAGOHB, MAPK1IP1L, MED4, MIER3, MKRN3,
MMS22L, MOB3B, MOB4, MORF4L1, MPHOSPH9, MROH8, MRPL42, MRPL50, MSH2, MTAP, MYEF2, N4BP2L2, NAA25, NAE1, NAPG, NDUFA5, NECAB1, NEDD1, NGDN, NHLRC2, NUP155, NUP54, NUSAP1, PAFAH1B2, PAICS,
PAN3, PARPBP, PCLAF, PCNP, PDZRN3, PEX1, PFN2, PGGT1B, PHKB, PIAS1, PLA2G5, PLK4, PMS1, PPAT, PPIL4, PPIP5K2, PPP1CB, PPP1R12BP1, PPP1R9A, PPP2R3C, PRDX3, PRIM1, PRKD1, PSMA3, PSMA4,
PSMC6, PSMD14, PTBP2, PTPN4, PUS7L, PXYLP1, RAD1, RAD51AP1, RAD54B, RANBP17, RBBP4, RBBP8, RFC4, RIF1, RO60, RP11-22B10.3, RP11-235D19.4, RP11-255H23.2, RP11-460N11.2, RP11-480I12.9, RP11-611O2.3, RP11-646I6.3, RP5-1063M23.3, RPAP2, RPS16P8,
RSL24D1, RSPRY1, RYR3, SAR1A, SBNO1, SCN10A, SEPTIN7, SETP22, SINHCAF, SKA2, SKP1, SLC16A9, SLF2, SMC3, SMU1, SNRPE, SOX4, SPCS2, SRGAP2B, SRGAP2C, SRI, SRP9, SRSF10, SRSF3, SRSF6,
SSB, STAU2, SUB1, SUMO1, SUMO2, TAF2, TBCK, TBL1XR1, TBPL1, TCEA1, TCF4, TERF1, THYN1, TIGD1, TMEM209, TMTC3, TMX1, TRDMT1, TRIM59, TRMT10C, TRPV5, TSN, TSPAN6, TTK, UBA6,
UBE2N, UBE2V2, UGGT2, UMPS, VBP1, VPS13B, VRK1, VTA1, WNK3, WSB1, WT1, XRCC2, ZBTB26, ZDBF2, ZDHHC13, ZGRF1, ZNF107, ZNF121, ZNF138, ZNF14, ZNF195, ZNF207, ZNF22, ZNF229, ZNF253,
ZNF286A, ZNF286B, ZNF35, ZNF355P, ZNF37A, ZNF426, ZNF429, ZNF43, ZNF451, ZNF460, ZNF483, ZNF559, ZNF649, ZNF681, ZNF714, ZNF730, ZNF736, ZNF737, ZNF738, ZNF770, ZNF826P, ZNF91, ZNF93, ZNF962P

Set: ZNF680 human tf ARCHS4 coexpression
